Transcription factor: ZSCAN5A (zinc finger and SCAN domain containing 5A)
Species: Homo sapiens
Database: DoRothEA, low-confidence levels D and E
Confidence scale: A (highest, curated) to E (lowest, predicted from motifs or co-expression)

Confidence E, positive mode of regulation (480):
ABCB8, ABCF3, ABT1, ACP2, ACTL6A, ADAT1, ADCK1, ADSL, AFG3L2, AK2, ALDH16A1, ALG1, ALG14, ALG3, ALG5, ALG8, ALKBH3, ANAPC15, ANAPC7, ANKEF1, AP1B1, AP5S1, APEH, APEX2, AQR,
AREL1, ARMC6, ARV1, ASCC2, ATMIN, ATP13A1, ATP5MC1, ATP5MF, ATP6V0D1, B3GALT6, B9D1, B9D2, BAK1, BLTP2, BORA, BRCC3, C12orf43, C3orf62, CAAP1, CCDC138, CCDC43, CCDC71, CCDC97, CD101, CDC123,
CENPO, CENPS, CEP89, CHMP6, CHPF2, CIAPIN1, CLCN5, CLN6, CNPY2, COA7, COG2, COMMD5, COMMD9, COPG1, COX16, CPSF3, CSTF2, CYB561D2, CYB5R4, DARS2, DCAF4, DDOST, DDX28, DDX41, DDX49,
DDX54, DESI1, DHDDS, DHRS7B, DHX16, DHX33, DHX37, DHX38, DHX57, DHX8, DLAT, DLK2, DNAAF5, DNAJB12, DNAJC11, DNAJC30, DNMT1, DOLK, DPH2, DPM2, DPP3, DPP9, DRC9, DUS2, DUS3L,
E2F4, EBNA1BP2, EEF2KMT, EFTUD2, EIF2AK1, EIF2B1, EIF4E2, EIPR1, ELAC2, ELP6, EMC4, EMG1, EPRS1, ERAL1, ERI3, EXO5, EXOSC4, EYA3, FAAP100, FAAP24, FAF2, FAM217B, FAM86C1P, FANCF, FANCI,
FANCM, FARSA, FASTKD3, FASTKD5, FBXL19, FBXW9, FDPS, FDXACB1, FEN1, FICD, FIZ1, FKBP11, FKBPL, FKRP, FKTN, FLAD1, FTSJ1, FUCA2, G6PC3, GAR1, GEMIN6, GEMIN7, GEN1, GINS3, GLYR1,
GMPPB, GON7, GOSR2, GPAA1, GPN1, GSR, GSS, GTF2H3, GTF3C2, GTF3C6, HEATR3, HMBS, HMOX2, HPDL, HSD17B10, HSPBP1, IFT70A, IFT70B, ILF3, IMMT, INO80, INO80C, INTS14, INTS9, IPO4,
IQCE, ITPA, JKAMP, JMJD4, JMJD8, KATNB1, KCTD5, KDM4A, KDM4D, KDM8, KIF9, KNOP1, LAMTOR1, LANCL2, LBHD1, LINS1, LRP8, LSG1, LTV1, LYPLA2, LYRM2, MACROH2A1, MAPKAP1, MAPKAPK3, MAPKAPK5,
MCAT, MCCC2, MCM3, MCM5, MCRS1, MCTS1, MECR, MED11, MED24, MESD, METTL1, METTL13, METTL2A, MICU2, MIPEP, MMAB, MON1B, MORN2, MPDU1, MRFAP1L1, MRM2, MRPL22, MRPL27, MRPL47, MRPS11,
MRPS12, MRPS14, MRPS16, MRPS17, MRPS28, MRTO4, MTCH2, MTIF2, MTOR, MTRES1, MTX1, MYCBP, MYD88, MYDGF, NAA20, NACC1, NANS, NCOA5, NDC1, NDUFA9, NEK8, NF2, NIF3L1, NME6, NOL11,
NOL6, NRDE2, NUBP1, NUDT5, NUP93, OPA3, OTUB1, PCBD2, PCNA, PCYT1A, PDAP1, PDCD11, PDCD6, PDSS1, PDZD11, PEX10, PEX11B, PFAS, PFDN6, PGAP3, PHB1, PIGB, PIGO, PIGU, PIGW,
PMM2, PNPO, PNRC1, POFUT1, POLD1, POLE2, POLR1B, POLR1C, POLR3B, POLR3H, POLR3K, POP1, POP4, PPCS, PPIB, PPIL1, PPIL2, PPP1CA, PRCC, PRDX1, PREB, PRMT3, PRMT6, PRORP, PROSER1,
PRPF19, PRR22, PRRG2, PSENEN, PSMA4, PSMB3, PSMB7, PSMC2, PSMC3, PSMC4, PSMD14, PSMD2, PSMD3, PSMD9, PSME3IP1, PSPC1, PTGES2, PTPA, PYCR3, PYM1, QRSL1, QTRT2, RABEPK, RBM23, RBX1,
REEP6, RER1, RFC3, RFT1, RHBDD3, RMDN3, RNF220, RPL7L1, RPN2, RPS6KA4, RPUSD1, RPUSD2, RSPH4A, RXYLT1, SAMD15, SARS2, SCAMP2, SCAMP3, SCAP, SEC13, SEC23B, SEC61A1, SEC61B, SEPHS1, SETD4,
SF3B5, SFXN2, SGPP2, SHLD2, SHQ1, SLC25A10, SLC25A15, SLC25A17, SLC27A4, SLC30A6, SLC31A1, SLC35A4, SLC35B1, SLC35B2, SLC35B4, SLC38A12, SLC38A7, SLC39A7, SLC39A9, SLC4A1AP, SLC51A, SLC9A8, SMARCA4, SMARCB1, SNF8,
SNRNP35, SNRNP40, SPA17, SPDL1, SPDYE3, SPRING1, SPRYD4, SRCAP, SRR, SS18, SSBP1, SSR1, SSR4, STOML2, SUMO3, SUV39H1, SWSAP1, SYNCRIP, SZRD1, TACO1, TAF6L, TARBP2, TEX261, TFDP1, THOC6,
THOP1, THUMPD3, TIMCC, TIMM10, TIMM13, TIMM17A, TIMM21, TIMM22, TMCO1, TMED9, TMEM14B, TMEM177, TMEM186, TMEM203, TMEM208, TMEM222, TMEM223, TMEM53, TMEM9B, TMX1, TMX2, TOE1, TOMM40, TOR3A, TP53,
TPMT, TRAPPC14, TRIP13, TRIP4, TRMO, TRMT61B, TRUB2, TSFM, TSLIG1, TTI2, TUFM, TWNK, TXNDC11, TXNDC17, TXNDC9, TYW2, UBXN8, UFC1, UMPS, URM1, UROD, UROS, USP5, UTP20, VAC14,
VARS1, VCP, VMA12, VPS18, VPS25, VPS33B, VPS9D1, VRK1, WDR12, WDR20, WDR46, WDR77, WRAP53, YAE1, YJU2, YKT6, ZC3HC1, ZDHHC16, ZDHHC24, ZDHHC3, ZMAT2, ZNF195, ZNF280B, ZNF3, ZNF335,
ZNF41, ZNF544, ZNF587B, ZWINT, ZXDC
